Set: ZIK1 human tf ARCHS4 coexpression
Species: Homo sapiens
Database: Enrichr library ARCHS4 TFs Coexp
Set type: genes whose expression correlates most with the named gene across public RNA-seq samples
Resource: http://amp.pharm.mssm.edu/archs4

Genes (299):
AASS, AC007016.3, AC012354.8, ACAT2, ACTMAP, ACTR1B, ADAT2, ADNP, ALKBH1, ANKRD18CP, APELA, ASNSD1, ATAD5, ATF7IP, BARD1, BCAT1, BCDIN3D, BFAR, BNIP3P17, BTBD8, BTF3L4, C13orf42, C8orf76, CBX5, CCNB1,
CECR2, CENPK, CENPU, CHEK2, CIAO3, CLYBL, CNOT10, COQ10B, COQ10BP2, CRIPTO, CTD-2046J7.1, CTD-2542C24.14, CXADR, CYB5R5, CYP20A1, DCP2, DDIAS, DEPDC1B, DGKG, DNMT3A, DNMT3B, DPPA4, DUSP6, DUXA, EIF2S2,
EIF3E, EIF4E, EIF4G2, ELAVL1, ELF1, ERAL1, ERCC8, ETV4, FAABTP, FAM151B, FNTB, FXNP2, FXYD5, GAPDHP1, GAPDHP2, GAPDHP21, GAPDHP24, GAPDHP27, GAPDHP28, GAPDHP33, GAPDHP36, GAPDHP38, GAPDHP39, GAPDHP40, GAPDHP41,
GAPDHP42, GAPDHP44, GAPDHP45, GAPDHP46, GAPDHP52, GAPDHP60, GAPDHP61, GAPDHP62, GAPDHP63, GAPDHP64, GAPDHP65, GAPDHP66, GAPDHP67, GAPDHP68, GAPDHP69, GAPDHP70, GAPDHP71, GAPDHP73, GAPDHP75, GMNN, GNAI3, GORASP1, GPKOW, GPN2, GRPEL2,
GRPEL2P2, GULP1, H2AZ1, HADHA, HAT1, HAUS1, HDAC2, HELLS, HEMK1, HHLA1, HMGB1, HMGB2, HNRNPA1, HNRNPA1P7, HNRNPDL, IGF2BP3, ILF2, JADE1, KCNJ14, KICS2, KLF17, KPTN, L1TD1, LDHB, LGALS3,
LIN28A, LRRC57, LRRN1, LYSMD4, LZTS1, MAD2L1, MAD2L2, MCM10, METTL18, METTL8, MIS18A, MORF4L1, MRM1, MRPL19, MRS2, MSH2, MTHFD2L, NAE1, NANOG, NAP1L1, NASP, NKAP, NLGN4X, NR6A1, NSMCE2,
NUDT13, OIP5, OR51J1, ORC1, ORMDL1, OTUD6B, PAICS, PANK3, PANX1, PEX12, PGGT1B, PHC1, PIGL, PIH1D1, PIMREG, PNO1, POFUT3, POLR2C, POLR3G, PPCDC, PPP2R5E, PRAMEF15, PRAMEF19, PRAMEF4, PRAMEF6,
PRDM14, PRKRA, PROS1, PROS2P, PSIP1, PSMB1, PSMB4, PSMD11, QTGAL, RAB7A, RAD51, RAN, RBM27, RBM4, RFC3, RNF26, RP11-159J3.1, RP11-240B13.2, RP11-293I14.2, RP11-347H15.2, RP11-378G13.2, RP11-432M8.17, RP11-44N17.1, RP11-51L5.3, RP11-616K22.1,
RP11-88I21.1, S100A6, SAAL1, SALL2, SALL4, SBNO1, SEPHS1, SERPINB1, SF3A3, SGO1, SINHCAF, SKA3, SKIDA1, SLC16A1, SLC35E3, SLC35E4, SLC67A2, SLC7A3, SMC3, SNRPN, SOX15, SPRY2, SRFBP1, SRSF10, SRSF3,
SRSF7, STN1, STRC, STX17, STX6, SUMO1, SUMO2, SUV39H1, TADA1, TAS2R19, TAS2R63P, TAS2R64P, TBC1D20, TBPL1, TERF1, TET1, TGIF2, TMED10, TMED10P1, TMED10P2, TMEM161B, TMEM161BP1, TMEM41A, TP53RK, TPRX1,
TPRX2, TRIM39, TRIM71, UBE2K, UBE2V2, USP44, VASH2, VDAC1P7, VRTN, VTI1A, WDHD1, WEE1, WNK3, XRCC5, YARS2, YIPF3, ZFP42, ZHX1-C8orf76, ZIC2, ZIM3, ZNF100, ZNF121, ZNF133, ZNF232, ZNF273,
ZNF280A, ZNF280C, ZNF286A, ZNF346, ZNF383, ZNF426, ZNF43, ZNF491, ZNF649, ZNF71, ZNF714, ZNF723, ZNF730, ZNF732, ZNF738, ZNF766, ZNF826P, ZNF85, ZNF850, ZNF880, ZNF93, ZNF99, ZSCAN21, ZSCAN5B
